Organism: Homo sapiens
Source: Harmonizome dataset HMDB Metabolites of Enzymes
Set type: metabolite
Association: protein-metabolite associations by manual literature curation
Measurement: association by literature curation

Genes (34):
PLB1, LIPC, P4HB, APOE, CES1, PNPLA3, CETP, SLC27A1, MGLL, APOA4, DGAT1, APOC3, DGAT2, MOGAT1, LIPG, APOB, CD36, PNLIP, MOGAT2, PNLIPRP2, LPL, LIPE, LIPA, CPT1B, CPT1A,
PNPLA4, CEL, LIPF, APOA5, APOA1, CPT2, MTTP, PNLIPRP1, MOGAT3

Gene list: TG(20:1(11Z)/18:4(6Z,9Z,12Z,15Z)/18:3(9Z,12Z,15Z))
Link: http://www.hmdb.ca/metabolites/HMDB50768
